# oxidoreductase activity, acting on single donors with incorporation of molecular oxygen, incorporation of two atoms of oxygen

Organism: Macaca mulatta
Source: Gene Ontology annotations
Aspect: molecular function
Evidence codes: IBA biological aspect of ancestor; IEA electronic annotation

Catalysis of an oxidation-reduction (redox) reaction in which hydrogen or electrons are transferred from one donor, and two oxygen atoms is incorporated into a donor.

Genes annotated directly (2):
- PTGS1 (prostaglandin-endoperoxide synthase 1): enables, IBA
- PTGS2 (prostaglandin-endoperoxide synthase 2): enables, IBA

Genes annotated directly: enables, IEA (12):
- ADO (2-aminoethanethiol dioxygenase)
- ALOX12 (arachidonate 12-lipoxygenase, 12S type)
- ALOX12B (arachidonate 12-lipoxygenase, 12R type)
- ALOX15 (arachidonate 15-lipoxygenase)
- ALOX5 (arachidonate 5-lipoxygenase)
- ALOXE3 (arachidonate lipoxygenase 3)
- BCO1 (beta-carotene oxygenase 1)
- BCO2 (beta-carotene oxygenase 2)
- CDO1 (cysteine dioxygenase type 1)
- IDO2 (indoleamine 2,3-dioxygenase 2)
- LOC713683 (polyunsaturated fatty acid (12S)/(13S)-lipoxygenase, epidermal-type-like)
- RPE65 (retinoid isomerohydrolase RPE65)

Further genes annotated to more specific terms (9):
- HAAO (3-hydroxyanthranilate 3,4-dioxygenase)
- HGD (homogentisate 1,2-dioxygenase)
- ADI1 (acireductone dioxygenase 1)
- IDO1 (indoleamine 2,3-dioxygenase 1)
- TDO2 (tryptophan 2,3-dioxygenase)
- HPDL (4-hydroxyphenylpyruvate dioxygenase like)
- PIR (pirin)
- ETHE1 (ETHE1 persulfide dioxygenase)
- HPD (4-hydroxyphenylpyruvate dioxygenase)

Identifier: GO:0016702
Parent terms: is a oxidoreductase activity, acting on single donors with incorporation of molecular oxygen; is a dioxygenase activity
Child terms with annotated genes: 3-hydroxyanthranilate 3,4-dioxygenase activity (1); beta-carotene 15,15'-dioxygenase activity (3); 4-hydroxyphenylpyruvate dioxygenase activity (2); arachidonate 5-lipoxygenase activity (1); arachidonate 12(S)-lipoxygenase activity (4); homogentisate 1,2-dioxygenase activity (1); L-tryptophan 2,3-dioxygenase activity (3); quercetin 2,3-dioxygenase activity (1); acireductone dioxygenase (Ni2+-requiring) activity (1); acireductone dioxygenase [iron(II)-requiring] activity (1); carotenoid dioxygenase activity (2); linoleate 13S-lipoxygenase activity (3); cysteine dioxygenase activity (1); indoleamine 2,3-dioxygenase activity (2); arachidonate 8(R)-lipoxygenase activity (1); cysteamine dioxygenase activity (1); sulfur dioxygenase activity (1); arachidonate 15-lipoxygenase activity (3); 4-hydroxymandelate synthase activity (1); beta,beta-carotene-9',10'-cleaving oxygenase activity (1); linoleate 9S-lipoxygenase activity (1)
